CD200
Homo sapiens, Harmonizome dataset Pathway Commons Protein-Protein Interactions

CD200 molecule. The protein encoded by this gene is a type-1 membrane glycoprotein, which contains two immunoglobulin domains, and thus belongs to the immunoglobulin superfamily. Studies of the related genes in mouse and rat suggest that this gene may regulate myeloid cell activity and delivers an inhibitory signal for the macrophage lineage in diverse tissues. Multiple alternatively spliced transcript variants that encode different isoforms have been found for this gene. [provided by RefSeq, Jul 2008] (NCBI Entrez Gene Database, 4345)

Link: http://www.ncbi.nlm.nih.gov/gene/4345
Set type: interacting protein
Association: protein-protein associations from low-throughput or high-throughput protein-protein interaction data
Measurement: association by data aggregation

Genes (3):
CD200R1, HCRTR2, HUS1
